Compounds and their targets, Probes & Drugs
Organism: Homo sapiens

PD141232: BRD4 (cellular pActivity 8.47)
TD-188: BRD4 (cellular pActivity 8.48)
PD141233: BRD4 (cellular pActivity 8.57)
PD155618: BRD4 (cellular pActivity 8.57)
PD172975: BRD4 (cellular pActivity 8.77); CRBN (cellular pActivity 8.4); BRD2 (cellular pActivity 9.7)
PROTAC BRD4 Degrader-8: BRD4 (cellular pActivity 8.85)
PD216013: BRD4 (cellular pActivity 9.06); CRBN (cellular pActivity 9.06)
BD-9136: BRD4 (cellular pActivity 9.15)
PD216486: BRD4 (cellular pActivity 9.22); CRBN (cellular pActivity 9.22)
TD-428: BRD4 (cellular pActivity 9.49)
ZEN-3862: BRD4 (covalent; biochemical pActivity 6.84)
ZEN-3411: BRD4 (covalent; biochemical pActivity 7.22)
BRD4 degrader AT1: BRD4 (degrader; biochemical pActivity 8.36)
Methyl pyrrolidone: BRD4 (inhibitor)
PMID21851057C4d: BRD4 (inhibitor; biochemical pActivity 5.32); BRD2 (inhibitor; biochemical pActivity 5.8); CREBBP (biochemical pActivity 4.55)
PMID25703523C7d: BRD4 (inhibitor; biochemical pActivity 5.33)
compound 15 [Hay et al., 2013]: BRD4 (inhibitor; biochemical pActivity 5.9)
BzT-7: BRD4 (inhibitor; biochemical pActivity 6.19)
PMID24000170C36: BRD4 (inhibitor; biochemical pActivity 6.2); BRD3 (inhibitor; biochemical pActivity 6.3); BRD2 (inhibitor; biochemical pActivity 6.0)
PMID24000170C38: BRD4 (inhibitor; biochemical pActivity 6.5); BRD2 (inhibitor; biochemical pActivity 6.3); BRD3 (inhibitor; biochemical pActivity 6.6)
XY-06-007: BRD4 (inhibitor; biochemical pActivity 6.6; cellular pActivity 5.68); PLK1 (inhibitor; biochemical pActivity 6.01)
amredobresib: BRD4 (inhibitor; biochemical pActivity 7.05); H4C1 (biochemical pActivity 8.05)
I-BET282: BRD4 (inhibitor; biochemical pActivity 7.4); CYP3A4 (biochemical pActivity 4.6)
CPI-203: BRD4 (inhibitor; biochemical pActivity 7.43); DNER (cellular pActivity 6.42)
dual BRD4/PLK1 inhibitor 23: BRD4 (inhibitor; biochemical pActivity 7.55); PLK1 (inhibitor; biochemical pActivity 7.4)
compound 11h [PMID: 29808961]: BRD4 (inhibitor; biochemical pActivity 7.57)
isoxazole azepine compound 3: BRD4 (inhibitor; biochemical pActivity 7.59; cellular pActivity 6.85)
GW841819X: BRD4 (inhibitor; biochemical pActivity 7.81; cellular pActivity 6.36); BRD3 (inhibitor; biochemical pActivity 7.55); BRD2 (inhibitor; biochemical pActivity 7.52)
zavabresib: BRD4 (inhibitor; biochemical pActivity 8.37)
NHWD-870: BRD4 (inhibitor; biochemical pActivity 8.57)
ZEN-3219: BRD4 (inhibitor; covalent; biochemical pActivity 6.33)
BRD7-IN-2: BRD7 (biochemical pActivity 5.78; cellular pActivity 5.96); BRD9 (biochemical pActivity 6.18; cellular pActivity 5.5)
PD144683: BRD7 (biochemical pActivity 6.43); BRD9 (biochemical pActivity 7.04)
DN02: BRD8 (inhibitor; biochemical pActivity 7.4; cellular pActivity 6.19)
AMX-883: BRD9 (binding agent)
AMPTX1: BRD9 (binding agent)
dBRD9-A: BRD9 (binding agent; biochemical pActivity 7.08)
GSK4028: BRD9 (biochemical pActivity 4.5); KAT2B (biochemical pActivity 4.9; cellular pActivity 5.0)
PD242863: BRD9 (biochemical pActivity 4.6); KAT2B (biochemical pActivity 4.7)
PD144887: BRD9 (biochemical pActivity 5.3); BRD4 (biochemical pActivity 4.9)
